Transcription factor: ZGLP1 (zinc finger GATA like protein 1)
Species: Homo sapiens
Database: ChEA3 tissue library, liver
Content: genes co-expressed with the factor in samples of this tissue

Co-expressed genes (300):
F13A1, TREML1, GP1BB, ALOX12, PF4, CCT6A2P, CCT6A3P, CLK3P2, CMTM5, LY6G6F, TNNC2, AP000705.8, RP11-1180F24.1, GP6, GP9, ACCSL, MPIG6B, NRGN, ITGA2B, SPX, BEND2, SELP, RP3-370M22.8, OR2L13, RRM2P3,
CXCR2P1, PTCRA, TMEM91, GRAP2, GLYATL1P2, PPBPP2, GLYATL1P1, MAP3K7CL, PCP2, GP1BA, RGS10, LIMS1, ZNF271P, RP11-179A10.2, INKA1, LSMEM1, RGS6, PPBP, TMEM40, CPNE5, EFHC2, AC007906.1, RP11-142C4.5, METTL21EP, ARMC3,
ZNF185, PF4V1, FRMD3, MPL, ACRBP, RP11-628J14.1, PDE6H, SH3BGRL, TRBV7-5, SCGB1C2, ENKUR, TUBA8, SVIP, FAM81B, CCL5, BANK1, CFAP161, PRUNE1, RAB37, TRBV7-4, WHAMMP2, FAM30C, LGALS12, OR2B6, STMP1,
GNG11, CTD-3214H19.16, ATL1, PLAAT1, SKAP2, PXT1, TRAPPC3L, TRPC2, AGBL5, DDX11L2, CAVIN2, DNM3, PIP4P2, RP11-578F21.9, MAX, SH3BGRL2, TPT1P4, RP11-142C4.4, HACD4, CYP2F2P, E2F6P4, TRAPPC1, TLR5, GNG8, CCDC175,
NCBP2L, GPR55, ELOVL7, RSPH14, CAPN11, KIF2A, RP11-550F7.1, GUCY1B1, BEX3, MARCHF2, GSTA6P, DDX11L1, RP11-420K14.3, VN1R110P, SCFD2, PSTPIP2, TRBV28, TUBB1, CETN4P, LY6G6D, LMOD3, SLC18A2, MLH3, TM6SF1, LY6G5C,
TMC1, MMD, RARRES2P4, UBXN11, MED12L, PTP4A2P2, CPNE4, DNAH12, PLEKHA8P1, CATSPER1, AKAP19, ASS1P1, SLA2, NAT8B, NT5C3A, ANKRD55, RNF212B, FTH1P20, NT5C3AP1, FAM30B, CD226, PRR29, HNRNPA1P40, PRKAR2B, DDX11L9,
SCGB1C1, P2RX1, SMIM5, RPL23AP37, PIP4K2A, DRC7, FKBP1C, H2AC6, DYTN, MARCKSL1P2, PTGS1, JSRP1, ZNF365, BPIFB3, DAMA-236L13.19, M1AP, TRBV7-2, DAPP1, GP5, MIR1199, OR2B2, PTPN18, WFDC3, MTURN, AP003068.18,
OST4, ITGB3, AP1S2, PTGES3L, TRBV5-4, EGF, DGKG, AL356053.1, GGTA1P, TLK1, RSU1, THEM5, GLA, H1-6, ACSBG1, SEC14L5, ESAM, ROPN1L, AP000580.1, CABP5, LOXHD1, GNAZ, SNN, TRAPPC2, C12orf76,
AQP10, CHRNA2, ARHGAP6, ZFAND1, DDX11L16, RD3L, GPSM3, P2RY12, PVALB, ARHGAP18, WHAMMP3, ZNF385D, RP3-399J4.1, MORC1, PRTFDC1, RP11-420K14.2, ARPC1B, UIMC1, TREML3P, GLRA4, TBPL1, DDX11L10, RP11-421K23.1, NEXN, RGS18,
LANCL3, AC097711.1, ARHGEF9, TRPC6, PGBD4P1, AF146191.1, SLC6A4, RP5-1055C14.6, NIPSNAP3B, TP53TG3D, GLYATL2, C2orf66, CIDECP1, STON2, RAB33A, ZNF438, HMGN2P23, SNAP23, KIF28P, LGALSL, AC006116.22, RP11-324H7.1, CARD19, CD40LG, MCEMP1,
HPSE, PCNP, RABGAP1L, CAMTA1, AC093616.4, LINC02694, VEPH1, SLFN14, NT5M, FTH1P7, RP11-349N19.2, GSTM5, PADI4, FYB1, TMSB15A, INKA2, RUFY1, CNTD1, MFSD1, TRBV7-3, KCNA3, FO538757.2, LY6G6E, SCN1B, METTL22,
SLC8A3, RP11-578C11.2, ITM2A, TXNL4B, TNFSF4, MINDY1, AC006116.14, RP1-34B20.4, PTGES3L-AARSD1, CYP2F1, LAT, CCDC7, GRM6, CARD16, YPEL5, SRSF6, SBSPON, TEX9, RP11-798K23.5, CRBN, OTOGL, ANO2, CMTM2, C6orf62, SAXO6
